Organism: Homo sapiens
Source: Biocyc, Enrichment Map gene sets

Genes (4):
AMDHD2 GNPDA1 GNPDA2 NAGK

Pathway: N-acetylglucosamine degradation II
Identifier: PWY-6517
